# pseudouridine synthesis

Organism: Candida tropicalis MYA-3404
Source: Gene Ontology annotations
Aspect: biological process
Evidence codes: IEA electronic annotation

The intramolecular conversion of uridine to pseudouridine within an RNA molecule.

Genes annotated directly: acts upstream of or within, IEA (9):
GAR1 CTRG_02810 CTRG_04192 CTRG_03289 PUS4 CTRG_05358 PUS7 CTRG_03749 CTRG_02675

Further genes annotated to more specific terms (1):
CTRG_00375

Identifier: GO:0001522
Synonyms: pseudouridylation
Parent terms: is a RNA modification
Child terms with annotated genes: snRNA pseudouridine synthesis (2)
